Transcription factor: ZBTB18 (zinc finger and BTB domain containing 18)
Species: Homo sapiens
Database: ChEA3 tissue library, cervix
Content: genes co-expressed with the factor in samples of this tissue

Co-expressed genes (300):
GPATCH11, ZNF433, ZNF582, IRGM, RP11-819M15.2, RP11-317B17.3, FBXW7, RPL23AP65, IGHVII-44-3, RP3-347M6.1, MTATP6P2, RP11-400K9.1, RPL23P10, RP11-681N23.1, RPL21P43, EIF2S2P3, MRPL49P1, MMP8, SOWAHA, PDC, CTD-2349P21.1, KRR1P1, AC006994.1, HMGB1P20, RP11-889L3.1,
RP11-436J20.1, FDCSP, RP11-713H12.2, NHLH2, GUCY1B1, RP11-461G12.2, NRG3, PGF, RP11-432F4.2, YWHAZP4, SETP8, RP13-585F24.1, RP4-785G19.2, ANKRD34B, NPM1P5, RP11-488L18.1, RP5-1118D24.2, CICP19, RP11-293D9.2, RPS19P3, AC111155.1, SRSF10P1, CIR1P1, RPS3AP54, RPL7P45,
UBTFL8, NPM1P52, UCP1, ADAP1, NPM1P14, ADAM30, RP11-40H20.5, RP11-640M9.4, RP1-95L4.3, RP11-876N24.1, RP11-214N15.5, RPL23AP70, RP4-792G4.3, SAMM50P1, SNRPEP6, RPL7P8, CTD-2666L21.2, AC007229.3, ADAMTSL2, RPS26P28, RP11-667K14.8, RP11-473O4.1, RP11-15E18.5, MTATP8P2, PAOX,
CTA-215D11.4, AC006994.3, EEF1DP1, NIFKP6, RP11-529H22.1, RPL12P21, GOLGA6L7, MT1B, MTCO1P53, RP11-75L1.2, ZPLD1, NEK11, RNF183, MYRIP, RP11-630I5.1, SETP10, TMEM74B, RPS11P5, STEAP2, RPS4XP22, RP11-561B11.2, RP4-775C13.1, RPS4XP7, TPMTP1, ZBTB43,
MORC3, SINHCAFP2, NBPF25P, ZFP82, SIGLEC5, ZNRF2, CTB-50E14.5, PAQR3, PHF11, BMP3, RPS3AP22, TNFRSF13B, GRM1, RPS4XP20, N4BP2, RGS17P1, PWWP2A, ZNF663P, S1PR3, NSUN3, RP11-851M3.1, HLA-DPA2, ZNF165, HMGB1P13, AC243756.1,
TUT7, HTR7, ABI1, RP11-248E9.7, RP11-119F7.3, FMO4, ADAM17, SLC22A16, LIX1, RP11-10G12.1, ANXA1, TMEM51, FOLH1, USP16, TMPRSS12, RP11-190C22.1, RP11-428J1.2, TRAF6, ZNF93, ULBP2, PUS10, SPAG9, ARRDC4, HSPH1, DDX43,
RAB6D, CYSLTR2, RETN, SDAD1P1, ARHGAP20, USF3, RP11-543P15.1, DCX, UBBP1, MINDY2, SLIT1, CSRP3, UNC45B, CTB-134H23.2, TMCC3, RP11-259P15.1, UBBP4, LHFPL2, LRRFIP1P1, SLC47A2, BCL11A, MT1A, CCDC15, ITSN2, GOLT1B,
RPL23AP58, RPL35AP33, LILRA4, UBASH3B, TEC, HLA-DRB4, GRIN2B, TG, DKK2, FCRL1, CNIH1, RPL21P28, TEX14, MT1G, GM2A, LRIF1, BAZ1A, OR7E37P, FBXO33, AFTPH, FBXO34, DCUN1D1, STK17B, ATP11B, FAM133CP,
TRIM36, TYW1B, TXNP3, ZNF585B, KBTBD8, MYEF2, DNAJB6, MCUB, RP11-133K1.1, CYB5R2, METTL25, LRFN3, GAL3ST1, GCKR, FAM124B, RP11-1085N6.1, C16orf89, PDIA3P1, USP38, USP53, STAM2, AP000281.1, AC009245.3, ARL6IP6, FDXACB1,
USPL1, IFT74, MRPL50, BMP2K, MROH8, PBDC1, SRBD1, PLA1A, ARL13B, LILRA2, RP11-705C15.2, MSANTD3, RP3-468K18.5, RPL10P1, ZBTB21, GPBP1, MMP1, MTMR6, ZFAND2A, UTP14C, TMEM38B, SLC31A2, IMPG2, PBOV1, EIF1AXP1,
NOD2, RPL19P13, RPL7P56, FTH1P1, RP4-591B8.2, INTS6L, RNF141, EEF1A1P9, SNAPC1, RP11-196G11.1, DUSP6, ZNF555, RP11-310N16.1, DCSTAMP, TSGA10, CSGALNACT2, NAP1L4P1, AC105339.1, RP11-383F6.1, C9orf85, DENND2C, MARCHF7, GLRX2, ZSCAN26, SMC5,
PARD6G, M1AP, RAC2, ZHX2, MT2A, RIOX2, CLDND1, PPP2R3C, SIMC1, C6orf62, NSMCE2, TNFRSF8, HAUS2, RP11-64C12.3, C5, CTD-2542C24.2, RP11-1012A1.4, UPK1B, NUMB, CIMAP1C, LYSET, RPL5P14, BTF3P5, ACAP2, INAVA
